# decreased b-2 b cell number

Organism: Mus musculus (genes given as human orthologs)
Source: Harmonizome dataset MPO Gene-Phenotype Associations
Set type: phenotype
Association: gene-phenotype associations from phenotyping studies of knockout mice
Measurement: association by various assays depending on phenotype

reduced number of conventional B cells subject to antigenic stimulation and dependent on T cell help and with a distinct surface marker expression pattern from B-1 B cells (Mammalian Phenotype Ontology, MP_0008207)

Genes (13):
- ARID3A (AT-rich interaction domain 3A)
- ATP11C (ATPase phospholipid transporting 11C (ATP11C blood group))
- CD72 (CD72 molecule)
- FNIP1 (folliculin interacting protein 1)
- MIR150 (microRNA 150)
- NFKB2 (nuclear factor kappa B subunit 2)
- NFKBIA (NFKB inhibitor alpha)
- PAX5 (paired box 5)
- PFDN1 (prefoldin subunit 1)
- PIK3CD (phosphatidylinositol-4,5-bisphosphate 3-kinase catalytic subunit delta)
- PLCG2 (phospholipase C gamma 2)
- SPPL2A (signal peptide peptidase like 2A)
- TNFRSF13C (TNF receptor superfamily member 13C)

Link: http://www.informatics.jax.org/searches/Phat.cgi?id=MP:0008207
